# dna adducts

Organism: Homo sapiens
Source: Harmonizome dataset GAD Gene-Disease Associations
Set type: disease
Association: gene-disease associations curated from genetic association studies
Measurement: genetic association by data aggregation from genome-wide association and other genetic association studies

disease cluster belonging to disease group other (Genetic Association Database)

Genes (9):
- GSTM1 (glutathione S-transferase mu 1)
- EPHX1 (epoxide hydrolase 1)
- MPO (myeloperoxidase)
- CYP1A1 (cytochrome P450 family 1 subfamily A member 1)
- NAT2 (N-acetyltransferase 2)
- GSTP1 (glutathione S-transferase pi 1)
- CYP1A2 (cytochrome P450 family 1 subfamily A member 2)
- NQO1 (NAD(P)H quinone dehydrogenase 1)
- GSTT1 (glutathione S-transferase theta 1)
